aldh1l1
Homo sapiens, Harmonizome dataset GeneRIF Biological Term Annotations

aldehyde dehydrogenase 1 family, member L1. The protein encoded by this gene catalyzes the conversion of 10-formyltetrahydrofolate, nicotinamide adenine dinucleotide phosphate (NADP+), and water to tetrahydrofolate, NADPH, and carbon dioxide. The encoded protein belongs to the aldehyde dehydrogenase family. Loss of function or expression of this gene is associated with decreased apoptosis, increased cell motility, and cancer progression. There is an antisense transcript that overlaps on the opposite strand with this gene locus. Alternative splicing results in multiple transcript variants. [provided by RefSeq, Jun 2012] (NCBI Entrez Gene Database, 10840)

Set type: biological term
Association: gene-biological term associations from literature-supported statements describing functions of genes
Measurement: association by literature curation

Genes (3):
ALDH1A1, ALDH1L1, CFL1
